# Conventional dendritic cell 2a(cDC2a), Brain, Glioblastoma

Organism: Mus musculus
Source: CellMarker 2.0
Tissue: Brain
Condition: Glioblastoma

Marker genes (18):
- Dcstamp (dendrocyte expressed seven transmembrane protein): experiment (PMID 33782623)
- Mgl2 (macrophage galactose N-acetyl-galactosamine specific lectin 2): experiment (PMID 33782623)
- Sh2d1b1 (SH2 domain containing 1B1): experiment (PMID 33782623)
- Clec5a (C-type lectin domain family 5, member a): experiment (PMID 33782623)
- Cd9 (CD9 antigen): experiment (PMID 33782623)
- Epcam (epithelial cell adhesion molecule): experiment (PMID 33782623)
- Ppp1r1a (protein phosphatase 1, regulatory inhibitor subunit 1A): experiment (PMID 33782623)
- Qpct (glutaminyl-peptide cyclotransferase (glutaminyl cyclase)): experiment (PMID 33782623)
- Siglece (sialic acid binding Ig-like lectin E): experiment (PMID 33782623)
- Ltb (lymphotoxin B): experiment (PMID 33782623)
- Cdh17 (cadherin 17): experiment (PMID 33782623)
- Itgae (integrin alpha E, epithelial-associated): experiment (PMID 33782623)
- Ccl17 (C-C motif chemokine ligand 17): experiment (PMID 33782623)
- Id2 (inhibitor of DNA binding 2): experiment (PMID 33782623)
- Ccr1 (C-C motif chemokine receptor 1): experiment (PMID 33782623)
- Ffar2 (free fatty acid receptor 2): experiment (PMID 33782623)
- Ppp1r14a (protein phosphatase 1, regulatory inhibitor subunit 14A): experiment (PMID 33782623)
- Plet1 (placenta expressed transcript 1): experiment (PMID 33782623)

Papers: Single-cell profiling of myeloid cells in glioblastoma across species and disease stage reveals macrophage competition and specialization. Nature neuroscience 2021 (PMID 33782623)
